negative regulation of actin filament severing
Mus musculus, Gene Ontology annotations

Any process that stops, prevents or reduces the frequency, rate or extent of actin filament severing.

Identifier: GO:1903919
Synonyms: down regulation of actin filament severing; down regulation of F-actin severing; down-regulation of actin filament severing; down-regulation of F-actin severing; downregulation of actin filament severing; downregulation of F-actin severing
Parent terms: is a negative regulation of cellular process; is a regulation of actin filament severing
Regulates: negatively regulates actin filament severing
Aspect: biological process
Evidence codes: IEA electronic annotation; IMP mutant phenotype; ISO sequence orthology

Genes annotated directly (2):
- Csrp3 (cysteine and glycine-rich protein 3): acts upstream of or within, ISO
- Myh9 (myosin, heavy polypeptide 9, non-muscle): involved in, IMP (has input Gsn) PMID:23325791; IEA; ISO
